Curated Gene Ontology annotations of one organism
Evidence codes: ISS sequence or structural similarity

mitochondrial inner membrane (cellular component, GO:0005743)
- MT-CYB (Cytochrome b): located in, ISS

Organism: Petaurista albiventer
